Organism: Drosophila melanogaster
Source: Alliance of Genome Resources disease annotations
Evidence codes: IEA electronic annotation

Associated genes (7):
- CG14011 (uncharacterized protein): implicated via orthology, IEA based on Ccdc34 (Mmu)
- CG18266 (uncharacterized protein): implicated via orthology, IEA based on Ccdc34 (Mmu)
- CG5359 (uncharacterized protein): implicated via orthology, IEA based on Dynlt2b (Mmu)
- CG7251 (uncharacterized protein): implicated via orthology, IEA based on Ccdc34 (Mmu)
- CG7276 (uncharacterized protein): implicated via orthology, IEA based on Dynlt2b (Mmu)
- narya (narya): implicated, CEA (narya<G4>) PMID:37124137; CEA (narya<JJ6>) PMID:37124137
- Rnp4F (RNA-binding protein 4F): implicated, CEA (P{KK102446}unspecified) PMID:37296101

Further genes annotated to more specific terms (64):
- armi (armitage)
- Arp53D (Actin-related protein 53D)
- Atg4b (Autophagy-related 4b)
- aurA (aurora A)
- B52 (B52)
- Caf1-55 (Chromatin assembly factor 1, p55 subunit)
- Cep135 (Centrosomal protein 135kDa)
- CG10958 (uncharacterized protein)
- CG11322 (uncharacterized protein)
- CG13243 (uncharacterized protein)
- CG13436 (uncharacterized protein)
- CG15143 (uncharacterized protein)
- CG15144 (uncharacterized protein)
- CG15145 (uncharacterized protein)
- CG17687 (uncharacterized protein)
- CG2694 (uncharacterized protein)
- CG30268 (uncharacterized protein)
- CG30275 (uncharacterized protein)
- CG32668 (uncharacterized protein)
- CG32819 (uncharacterized protein)
- CG32820 (uncharacterized protein)
- CG34124 (uncharacterized protein)
- CG5882 (uncharacterized protein)
- CG6059 (uncharacterized protein)
- CG6659 (uncharacterized protein)
- CG7024 (uncharacterized protein)
- Cnb (Centrobin)
- Dhc1 (Dynein heavy chain 1)
- Dhc62B (Dynein heavy chain at 62B)
- Dhc93AB (Dynein heavy chain at 93AB)
- Dhc98D (Dynein heavy chain at 89D)
- Dnali1 (Dynein axonemal light intermediate chain 1)
- DZIP1 (DZIP1)
- faf (fat facets)
- Fancm (Fanconi anemia group M helicase)
- fs(1)h (female sterile (1) homeotic)
- ftz-f1 (ftz transcription factor 1)
- Gcna (Germ cell nuclear acidic peptidase)
- Gp210 (Glycoprotein 210 kDa)
- Gp93 (Glycoprotein 93)
- hdm (hold'em)
- kl-2 (male fertility factor kl2)
- kl-3 (male fertility factor kl3)
- klhl10 (kelch like family member 10)
- nanos (nanos)
- nenya (nenya)
- nis (no individualized sperm)
- ORY (Occludin-Related Y)
- Oseg6 (Outer segment 6)
- Pdha (Pyruvate dehydrogenase E1 alpha subunit)
- Prestin (prestin)
- Rca1 (Regulator of cyclin A1)
- RpL10 (Ribosomal protein L10)
- SA1 (Stromalin 1)
- SA2 (Stromalin 2)
- Septin4 (Septin 4)
- shu (shutdown)
- slo (slowpoke)
- spag4 (sperm-associated antigen 4)
- spn-E (spindle E)
- Taf4 (TBP-associated factor 4)
- tbrd-1 (testis-specifically expressed bromodomain containing protein-1)
- tous (testes of unusual size)
- Xrcc2 (X-ray repair cross complementing 2)

Disease: spermatogenic failure
A male infertility characterized by disruption of the process of sperm development from diploid cells into mature haploid spermatozoa.
Identifier: DOID:0111910
Synonyms: SPGF
Parent terms: is a male infertility
Child terms with annotated genes: X-linked spermatogenic failure 9 (1); spermatogenic failure 20 (1); spermatogenic failure 3 (2); spermatogenic failure 8 (1); spermatogenic failure 19 (1); spermatogenic failure 12 (1); spermatogenic failure 22 (1); spermatogenic failure 11 (1); spermatogenic failure 13 (1); spermatogenic failure 5 (1); Y-linked spermatogenic failure 2 (1); spermatogenic failure 70 (2); spermatogenic failure 72 (1); spermatogenic failure 73 (1); spermatogenic failure 76 (1); spermatogenic failure 77 (1); spermatogenic failure 79 (1); spermatogenic failure 80 (1); spermatogenic failure 81 (2); spermatogenic failure 83 (1); spermatogenic failure 84 (2); spermatogenic failure 86 (1); spermatogenic failure 95 (1); X-linked spermatogenic failure 4 (3); spermatogenic failure 97 (1); spermatogenic failure 99 (1); spermatogenic failure 100 (1); spermatogenic failure 101 (1); spermatogenic failure 102 (1); spermatogenic failure 30 (1); spermatogenic failure 35 (1); spermatogenic failure 28 (1); spermatogenic failure 38 (1); spermatogenic failure 39 (1); spermatogenic failure 45 (1); spermatogenic failure 46 (2); spermatogenic failure 47 (1); spermatogenic failure 49 (3); spermatogenic failure 50 (1); spermatogenic failure 51 (3); spermatogenic failure 53 (1); male infertility due to acephalic spermatozoa (5); male infertility due to globozoospermia (2); spermatogenic failure 54 (1); spermatogenic failure 56 (1); spermatogenic failure 61 (2); spermatogenic failure 62 (2); spermatogenic failure 64 (1); spermatogenic failure 63 (1)
